Organism: Saccharomyces cerevisiae S288C
Source: Saccharomyces Genome Database phenotype annotations

Genes whose perturbation gives this phenotype (8):
- ATP19 (F1F0 ATP synthase subunit k): null, classical genetics, nonfermentable carbon source, significant reduction of growth in the presence of oligomycin at both 28 and 36 deg C PMID:36882574
- ATP6 (F1F0 ATP synthase subunit a): reduction of function, classical genetics, nonfermentable carbon source (2% glycerol) PMID:20056103; reduction of function, classical genetics PMID:24316278; reduction of function, classical genetics, glycerol | elevated temperature (36°C) PMID:37083953; 1 more
- CRD1 (cardiolipin synthase): null, classical genetics PMID:17702459
- PDR1 (drug-responsive transcription factor PDR1): null, classical genetics, YPGE PMID:8007969
- PGS1 (CDP-diacylglycerol--glycerol-3-phosphate 3-phosphatidyltransferase): null, classical genetics PMID:17702459
- RPN4 (stress-regulated transcription factor RPN4): null, classical genetics, minimal inhibitory concentration deceased from 1.1 to 0.6 ug/ml PMID:11918814
- SEC24 (COPII subunit SEC24): reduction of function, classical genetics PMID:17615300
- YOR1 (ATP-binding cassette transporter YOR1): reduction of function, classical genetics PMID:17615300; null, classical genetics PMID:17950691; gain of function, classical genetics PMID:24876383; 1 more

Phenotype: resistance to chemicals: decreased (oligomycin)
Parent terms: is a resistance to chemicals: decreased
